B-CELL MALIGNANCY, LOW-GRADE
Homo sapiens, DisGeNET, all sources

UMLS: C1868683
Class: Neoplastic Process

Score 0.3 or more (10):
- ATM (ATM serine/threonine kinase)
- TP53 (tumor protein p53)
- CCND1 (cyclin D1)
- P2RX7 (purinergic receptor P2X 7)
- IGHV3-21 (immunoglobulin heavy variable 3-21)
- ARL11 (ARF like GTPase 11)
- IGHG1 (immunoglobulin heavy constant gamma 1 (G1m marker))
- RPS15 (ribosomal protein S15)
- IKZF3 (IKAROS family zinc finger 3)
- POT1 (protection of telomeres 1)

Score 0.1 to 0.3 (10):
- BCL2 (BCL2 apoptosis regulator)
- CD19 (CD19 molecule)
- CD38 (CD38 molecule)
- FCER2 (Fc epsilon receptor II)
- IGH (immunoglobulin heavy locus)
- ZAP70 (zeta chain of T cell receptor associated protein kinase 70)
- CLLS2 (Disrupted in B-cell neoplasia)
- IGHV3-69-1 (immunoglobulin heavy variable 3-69-1 (pseudogene))
- LOC102723407 (immunoglobulin heavy variable 4-38-2-like)
- LOC102724971 (putative V-set and immunoglobulin domain-containing-like protein IGHV4OR15-8)

Score below 0.1, mostly text-mined (330):
ABCB1 DLEU2 IGHV3OR16-7 BAX MS4A1 RB1 TNF VEGFA TCL1A DLEU1 KRT20 AICDA BCL3 BCL6 CD5 CD40LG IL2 LAIR1 MCL1 TCL1B TRIM13 LOC390714 LOC105379528 IL6 CXCL8
LPL MDM2 NOTCH2 TRBV20OR9-2 TNFSF13B TBC1D9 TLR9 CD8A CD8B CD34 CDKN1B CDKN2A EGFR FGF2 IFNG IL4 IL15 MMP9 VAV1 CXCR4 CDR3 TNFSF13 IGHV3-52 BCL11A MIR15A
ACP3 AKT1 XIAP BCL2A1 BCL2L1 TNFRSF17 CD27 CD28 CD40 CD74 CD79B CD52 DBH DUSP8 CTTN HCLS1 HLA-G HMMR IL1B IL2RB IL10 KRAS MYD88 NOS2 NT5E
ROR1 PDE4A PIK3CA PIK3CB PIK3CD PIK3CG PTPA CXCL12 ST13 TCF3 BCL2L11 ANP32B IGHV5-78 ICOS BCL11B FCRL2 ST13P4 ABL1 ANG ANGPT2 ANXA5 APAF1 FAS FASLG ARR3
ATR BAG1 BCR CXCR5 BRCA1 BRCA2 BTG1 BTK CASP3 CASR CCND2 CD1C CD1D CD2 CD80 CD86 CD53 CD70 CD79A CDKN2B CDKN3 CDR2 CCR7 MAP3K8 CR2
CRK CRY1 CRYGC MAPK14 CSF3 CTLA4 CTNNB1 CTPS1 CUX1 CXADR CYP1A1 CYP2C9 DAP DCK DCN DNMT1 DOK1 DPP4 EGF ERCC1 ERCC2 ETV3 F2R F9 PTK2B
FANCB FCGR3A FCGR3B FGFR3 FH FOS FOSB GABPA GEM GLI1 GNAS CXCR3 NR3C1 GSTM1 GUSB NCKAP1L CFH HRAS HSP90AA1 ICAM1 IGL IL1A IL1RN IL3 IL5
IL11 IL15RA IL18 ITGAL ITGAX ITGB2 JAK2 JUN JUNB JUND KIR2DS1 KIR2DS3 KIR3DL1 CD180 MME CD200 ABCC1 MYC NFE2L2 NFKB1 NFKB2 NGF NOTCH1 NPAT NRAS
OCA2 PAX5 PGM3 ABCB4 PLAT POU2F2 PPP2R1B PRKAR1A MAPK1 EIF2AK2 PTEN PTN PTPRO RAD51 RAG1 RARS1 PLAAT4 RELA S100A9 SDC1 SELL SLC2A1 SLC7A4 SLC22A2 SPG7
STAT1 STAT5A STAT5B SULT1E1 SYK SYT1 TERC TERF1 TERT TGFBR1 TLR2 TLR4 TNFRSF1B TP73 TRAF1 TRAF2 TRH TUFM LAP AIMP2 CUL5 PTP4A2 KHSRP PEA15 IL18RAP
IL18R1 PROM1 BCL10 GPRC5A AIMP1 PDLIM7 ADIPOQ GRAP2 NR1I3 DNM1L CDK2AP2 CIB1 GNLY AHSA1 PLK2 SUB1 LILRB4 PIM2 RPP14 PSIP1 PEG10 SEC14L2 SMUG1 NTSR2 RNF19A
POLDIP2 SIGLEC7 LAMTOR2 CHST11 IL22 IGK AK3 TRAT1 TLR7 DCDC2 ISYNA1 GDE1 SF3B6 RTEL1 PACC1 TWSG1 SPRYD7 KIR2DL5A ARHGAP20 IL21 HPSE2 GORASP1 MARCKSL1 WNK1 WLS
FCRL5 FCRL4 ARHGAP24 SETDB2 SYVN1 ORAI1 ATAD1 IL33 DERL3 BMS1P20 FCRL1 FCRL3 TNFRSF13C RBM45 CRYGEP KCNRG CLEC4D LINC01194 MIR142 MIR150 MIR15B MIR16-1 MIR29A MIR17HG MIR337
KIR2DL5B CXADRP1 DEL13Q14 H3P8 H3P31
